Organism: Gallus gallus
Source: Gene Ontology annotations
Aspect: biological process
Evidence codes: IBA biological aspect of ancestor; IEA electronic annotation

Genes annotated directly (6):
- CHST1 (carbohydrate sulfotransferase 1): involved in, IBA
- CHST2 (carbohydrate sulfotransferase 2): involved in, IBA; IEA
- CHST3 (carbohydrate sulfotransferase 3): involved in, IBA
- CHST6 (carbohydrate sulfotransferase 6): involved in, IBA; IEA
- CHST7 (carbohydrate sulfotransferase 7): involved in, IBA; IEA
- MGAT3 (beta-1,4-mannosyl-glycoprotein 4-beta-N-acetylglucosaminyltransferase): involved in, IBA

Genes annotated directly: involved in, IEA (5):
- AMDHD2 (amidohydrolase domain containing 2)
- MGEA5 (meningioma expressed antigen 5 (hyaluronidase))
- EXTL2 (exostosin like glycosyltransferase 2)
- GNPDA2 (glucosamine-6-phosphate deaminase 2)
- GNPDA1 (glucosamine-6-phosphate deaminase 1)

GO term: N-acetylglucosamine metabolic process
The chemical reactions and pathways involving N-acetylglucosamine. The D isomer is a common structural unit of glycoproteins in plants, bacteria and animals; it is often the terminal sugar of an oligosaccharide group of a glycoprotein.
Identifier: GO:0006044
Synonyms: N-acetylglucosamine metabolism
Parent terms: is a amino sugar metabolic process
Child terms with annotated genes: N-acetylglucosamine catabolic process (1)
